# woc (without children) (part 1 of 2)

Organism: Drosophila melanogaster
Source: GTRD 18.06
Method: at least one ChIP-seq meta-cluster of the factor in the promoter, -1000 to +100 bp from the transcription start site

Bound genes (4293):
14-3-3epsilon, 14-3-3zeta, 140up, 4E-T, aay, Abca3, ABCB7, Abcd1, Abcd3, Abi, Abp1, abs, Ac13E, Ac78C, Acbp1, ACC, Ace, Acer, Acf, Acn, ACOX1, Acsf2, Acsl, Act5C, Ada,
Ada3, Adar, Adck1, ADD1, Adh, Adhr, Adk2, adp, Aef1, Afg3l2, ago, AGO1, Agpat1, Agps, Agxt, Ahcy, Ak6, Akap200, AlaRS, alc, Ald1, Alg-2, Alg1, Alg11, Alg2,
Alg9, Alh, alien, Alp12, alph, alpha-Cat, alpha-Catr, alpha-Est10, alpha-Est7, alpha-Man-Ib, alpha-Man-IIa, alpha-Man-IIb, alpha-PheRS, alphaCOP, alphaTub84D, Als2, alt, Ama, Amacr, amon, AMPdeam, Amph, amrt, Amun, ana,
ana3, Ank2, anne, anox, Anp, Ant2, AnxB10, aop, aos, Aos1, AOX3, AP-1mu, AP-1sigma, AP-2alpha, AP-2mu, Apc2, APC4, aph-1, aPKC, apolpp, Apoltp, app, APP-BP1, apt, Apt1,
Aptx, Arf4, Arf6, ArfGAP3, Arfrp1, Argk1, Arglu1, Argp, ari-1, ari-2, Arl1, Arl2, Arl4, Arl8, armi, Arp10, Arp3, Arp5, Arp53D, Arp6, Arp8, Arpc1, Arpc2, Arpc5, Ars2,
Art3, Art4, Art7, Art8, aru, arx, Asator, Asciz, asf1, ash2, asl, AsnRS, AsnS, asp, Asph, AspRS, AspRS-m, asrij, asRNA:ASTR, asRNA:CR11538, asRNA:CR31514, asRNA:CR42254, asRNA:CR42547, asRNA:CR42871, asRNA:CR43243,
asRNA:CR43257, asRNA:CR43425, asRNA:CR43463, asRNA:CR43469, asRNA:CR43470, asRNA:CR43481, asRNA:CR43824, asRNA:CR43957, asRNA:CR44019, asRNA:CR44021, asRNA:CR44031, asRNA:CR44095, asRNA:CR44124, asRNA:CR44155, asRNA:CR44169, asRNA:CR44179, asRNA:CR44293, asRNA:CR44367, asRNA:CR44368, asRNA:CR44381, asRNA:CR44382, asRNA:CR44386, asRNA:CR44429, asRNA:CR44512, asRNA:CR44600,
asRNA:CR44653, asRNA:CR44690, asRNA:CR44807, asRNA:CR44843, asRNA:CR44892, asRNA:CR44960, asRNA:CR44962, asRNA:CR44989, asRNA:CR44996, asRNA:CR45008, asRNA:CR45009, asRNA:CR45028, asRNA:CR45281, asRNA:CR45341, asRNA:CR45396, asRNA:CR45479, asRNA:CR45481, asRNA:CR45525, asRNA:CR45549, asRNA:CR45612, asRNA:CR45682, asRNA:CR45714, asRNA:CR45804, asRNA:CR45806, asRNA:CR45891,
asRNA:CR45895, asRNA:CR45908, asRNA:CR45928, asRNA:CR45999, asRNA:CR46070, asRNA:CR46082, asRNA:CR46104, asRNA:CR46145, asRNA:CR46262, asRNA:CR46264, ast, Asx, Atac2, Atac3, Atat, ATbp, Atet, Atf3, Atf6, Atg12, Atg13, Atg16, Atg17, Atg18a, Atg18b,
Atg2, Atg3, Atg4b, Atg6, Atg7, Atg8a, ath, atms, ATP6AP2, ATP7, Atpalpha, ATPsynbeta, ATPsynC, ATPsynCF6, ATPsynF, ATPsyngamma, ATPsynO, Atu, Atx2, aurA, aurB, aux, ave, Aven, Axs,
B52, Bacc, bai, Baldspot, ball, Bap170, Bap55, Bap60, barc, barr, baz, bbg, BBIP1, bbx, BCAS2, Bcat, BckdhA, BckdhB, BCL7-like, bcn92, Bdbt, Bdp1, bdwf, be, BEAF-32,
beag, Bem46, ben, Best1, Bet1, Bet3, beta'COP, beta-Man, beta-PheRS, beta-Spec, beta3GalTII, beta4GalNAcTB, betaggt-I, betaGlu, betaTub56D, Bgb, bgcn, Bhmt, BI-1, bic, Bicra, bif, bigmax, Bin1, bin3,
Bka, blanks, Blimp-1, Blm, Blos2, Blos3, blow, blw, bmm, BNIP3, bnl, bocks, BOD1, Boh1, boi, bol, Boot, BORCS6, bowl, BoYb, brat, Brca2, Bre1, Brf, brk,
brm, Brms1, brun, brwl, bsf, BtbVII, Btk, Bub1, Bub3, BubR1, bug, BuGZ, Bulli, bun, bves, bwa, Bx, Bx42, by, bys, c(2)M, c(3)G, C1GalTA, C3G, CaBP1,
cact, cactin, Cad96Cb, Cadps, Caf1-180, CAH3, CAHbeta, CalpA, CalpB, Cals, caly, CaMKI, CaMKII, can, cana, CanB, Cand1, CAP, Cap-D2, Cap-H2, Caper, Capr, capt, capu, car,
CARPB, CASK, Cat, cathD, cav, caz, Cbp20, Cbp80, Cbs, Ccdc85, CCHa1-R, Cchl, CCKLR-17D3, Ccs, CCT1, CCT3, CCT6, CCT8, Cdc16, Cdc27, Cdc42, Cdc5, Cdc50, Cdep, CdGAPr,
Cdk1, Cdk12, Cdk2, CDK2AP1, Cdk7, Cdk8, Cds, ced-6, Cen, CenB1A, CenG1A, Cep164, cer, Cerk, cert, CG10026, CG10038, CG10053, CG10068, CG10077, CG10098, CG10139, CG10147, CG10165, CG10194,
CG10214, CG10222, CG10274, CG10283, CG10286, CG10321, CG10324, CG10336, CG10337, CG10340, CG10347, CG10365, CG10366, CG10375, CG10395, CG10405, CG10413, CG10417, CG10418, CG10431, CG10433, CG10435, CG10445, CG10465, CG10466,
CG10467, CG10470, CG10492, CG10527, CG10543, CG10555, CG10565, CG10576, CG10584, CG10602, CG10616, CG10628, CG10660, CG10694, CG10738, CG1074, CG10747, CG10802, CG10803, CG10804, CG10809, CG10898, CG10903, CG10904, CG10916,
CG1092, CG10949, CG10958, CG10962, CG10973, CG11030, CG11035, CG11041, CG1105, CG11052, CG11076, CG11089, CG11122, CG11151, CG11168, CG11170, CG11180, CG11247, CG11248, CG11263, CG11267, CG11275, CG11307, CG11309, CG11360,
CG11362, CG11367, CG11378, CG11396, CG11398, CG11403, CG11409, CG11413, CG11414, CG1142, CG11454, CG11456, CG11504, CG11523, CG11537, CG11555, CG11583, CG11590, CG11596, CG11597, CG11601, CG11655, CG11679, CG11686, CG11695,
CG11696, CG11699, CG11710, CG11723, CG11755, CG11771, CG11779, CG11807, CG11839, CG11857, CG11858, CG11885, CG11899, CG11920, CG11927, CG11964, CG11970, CG11975, CG12016, CG12025, CG12054, CG12075, CG12081, CG12091, CG12093,
CG12096, CG12099, CG12104, CG12106, CG12112, CG12118, CG12128, CG12134, CG12155, CG12170, CG12194, CG12204, CG12206, CG12213, CG12237, CG12241, CG12253, CG1227, CG12301, CG12316, CG12325, CG1233, CG12341, CG12343, CG1236,
CG12379, CG12384, CG12402, CG12547, CG12567, CG12576, CG12608, CG12643, CG1265, CG12659, CG12698, CG1271, CG12713, CG12728, CG12730, CG12744, CG1275, CG12766, CG12768, CG12811, CG12848, CG12868, CG12877, CG12880, CG12909,
CG12929, CG12935, CG12945, CG12948, CG12974, CG13001, CG13004, CG13005, CG13016, CG13018, CG13047, CG1307, CG13077, CG13085, CG13086, CG1309, CG13096, CG13097, CG13101, CG13117, CG13124, CG13126, CG1316, CG1317, CG13197,
CG13295, CG13339, CG13365, CG13380, CG13384, CG13386, CG13390, CG13398, CG1344, CG13501, CG13531, CG13585, CG13599, CG13601, CG13605, CG13625, CG13630, CG13631, CG13667, CG13692, CG13698, CG13742, CG13766, CG13775, CG13784,
CG13795, CG13806, CG13807, CG13850, CG13876, CG13887, CG13896, CG13901, CG13919, CG13921, CG13924, CG13926, CG13933, CG13994, CG14079, CG14100, CG1416, CG14174, CG14200, CG14220, CG14223, CG14229, CG14244, CG14270, CG14275,
CG14292, CG14314, CG14322, CG14339, CG14352, CG14410, CG14434, CG14435, CG14440, CG14441, CG14442, CG14450, CG14464, CG14478, CG14502, CG14561, CG14562, CG14567, CG14621, CG1463, CG14636, CG14641, CG14642, CG14645, CG14647,
CG14650, CG14657, CG14664, CG14683, CG14710, CG14715, CG14722, CG14767, CG14795, CG14818, CG14857, CG1486, CG14860, CG14903, CG14965, CG14968, CG14971, CG14995, CG15011, CG15012, CG15014, CG15019, CG15082, CG15083, CG15084,
CG15093, CG15097, CG15098, CG15099, CG15111, CG15117, CG15118, CG15141, CG15160, CG15208, CG15209, CG15211, CG1523, CG1529, CG15317, CG1532, CG15356, CG15362, CG15365, CG15387, CG15390, CG15399, CG15435, CG15445, CG15465,
CG15514, CG15525, CG15628, CG15653, CG15696, CG15715, CG15717, CG1572, CG15740, CG15743, CG15747, CG15771, CG15784, CG15812, CG15818, CG1582, CG15820, CG15861, CG15891, CG15892, CG15916, CG1607, CG1620, CG1622, CG1628,
CG1635, CG1640, CG1647, CG1662, CG1671, CG16711, CG16721, CG16743, CG1677, CG16779, CG16787, CG16812, CG16890, CG16896, CG16952, CG16972, CG17002, CG17028, CG1703, CG17065, CG17121, CG17129, CG17162, CG17202, CG17207,
CG17221, CG17233, CG17260, CG17261, CG17266, CG17271, CG17292, CG17294, CG17327, CG17364, CG1738, CG17385, CG17486, CG17490, CG17493, CG1750, CG17528, CG17544, CG17562, CG17568, CG17574, CG17597, CG17625, CG1764, CG17648,
CG17658, CG17683, CG17712, CG17726, CG17746, CG17754, CG17768, CG17776, CG17778, CG17806, CG17807, CG17834, CG1785, CG17883, CG1789, CG17896, CG1792, CG17977, CG17982, CG18048, CG18094, CG1812, CG18135, CG18170, CG18178,
CG18213, CG1824, CG18259, CG1827, CG18273, CG18324, CG1840, CG18428, CG18476, CG18480, CG18508, CG18549, CG18596, CG18659, CG18661, CG18749, CG18809, CG1888, CG1902, CG1907, CG1910, CG1943, CG1951, CG1965, CG1971,
CG1998, CG2003, CG2004, CG2017, CG2059, CG2100, CG2116, CG2126, CG2129, CG2182, CG2186, CG2200, CG2201, CG2202, CG2211, CG2225, CG2246, CG2247, CG2258, CG2493, CG2519, CG2540, CG2604, CG2608, CG2611,
CG2614, CG2617, CG2685, CG2694, CG2698, CG2712, CG2747, CG2794, CG2811, CG2816, CG2852, CG2921, CG2924, CG2926, CG2930, CG2931, CG2972, CG2991, CG2993, CG30010, CG30015, CG30046, CG3009, CG30108, CG30109,
CG30122, CG30156, CG30183, CG3032, CG30338, CG30349, CG30373, CG3038, CG30383, CG30389, CG3040, CG30414, CG30427, CG30440, CG3045, CG30496, CG3061, CG3065, CG3071, CG3085, CG3091, CG31021, CG3104, CG31041, CG3107,
CG31075, CG31106, CG31109, CG31122, CG31125, CG31141, CG31145, CG31174, CG31195, CG31224, CG31249, CG31259, CG31274, CG31342, CG31368, CG31381, CG31407, CG31431, CG31457, CG31460, CG31495, CG31510, CG31516, CG31523, CG31548,
CG31550, CG3156, CG3163, CG31635, CG31638, CG31643, CG3165, CG31678, CG31778, CG31789, CG31800, CG31807, CG31808, CG31855, CG31875, CG31886, CG31917, CG31922, CG31937, CG31974, CG31998, CG32017, CG32022, CG32032, CG32066,
CG32075, CG32099, CG32100, CG32115, CG32147, CG32161, CG32176, CG32195, CG32196, CG32202, CG32221, CG3223, CG3224, CG32262, CG32263, CG32264, CG32276, CG32280, CG32318, CG32425, CG32428, CG32436, CG32448, CG32452, CG32486,
CG32500, CG32512, CG3253, CG32547, CG32554, CG32573, CG32576, CG32590, CG32625, CG32687, CG32720, CG32767, CG32772, CG32795, CG3281, CG32816, CG32856, CG32982, CG33062, CG3308, CG3309, CG33095, CG33096, CG33108, CG33111,
CG33116, CG33158, CG33169, CG33170, CG33217, CG33229, CG33230, CG33298, CG33303, CG33331, CG33332, CG3337, CG3342, CG33465, CG3348, CG33493, CG33494, CG33506, CG33514, CG33635, CG33672, CG33722, CG33791, CG33792, CG33932,
CG33941, CG33981, CG33995, CG34021, CG34039, CG34056, CG34125, CG34126, CG34132, CG34133, CG34140, CG34150, CG34163, CG34195, CG34203, CG34213, CG34228, CG34231, CG34242, CG34288, CG34290, CG3430, CG34305, CG34310, CG34330,
CG3434, CG34348, CG3437, CG34376, CG34417, CG3448, CG3529, CG3548, CG3552, CG3566, CG3587, CG3594, CG3609, CG3625, CG3626, CG3632, CG3634, CG3638, CG3651, CG3655, CG3702, CG3732, CG3735, CG3740, CG3744,
CG3760, CG3770, CG3777, CG3788, CG3792, CG3815, CG3817, CG3842, CG3857, CG3860, CG3894, CG3902, CG3909, CG3919, CG3961, CG40045, CG40191, CG4022, CG40228, CG4025, CG4042, CG4045, CG4049, CG4080, CG4098,
CG4101, CG41099, CG41128, CG4119, CG41378, CG4174, CG4199, CG4210, CG42232, CG42233, CG42239, CG42240, CG42258, CG42260, CG42271, CG42304, CG42307, CG42324, CG42331, CG42353, CG42360, CG42361, CG42365, CG42374, CG42375,
CG42379, CG42380, CG42381, CG42382, CG42391, CG42394, CG42395, CG42455, CG42488, CG42496, CG42497, CG42512, CG42542, CG42553, CG42564, CG42565, CG42588, CG42613, CG42637, CG42671, CG42675, CG42676, CG42694, CG42699, CG42724,
CG42726, CG42727, CG42788, CG4281, CG42837, CG4291, CG4294, CG43062, CG43074, CG43102, CG43103, CG4313, CG43163, CG4318, CG43210, CG43229, CG43273, CG43293, CG43295, CG4332, CG43345, CG43346, CG4338, CG4360, CG43658,
CG43736, CG43783, CG4390, CG44000, CG44001, CG44040, CG44088, CG44194, CG44286, CG4440, CG4452, CG44774, CG44838, CG4496, CG4497, CG4502, CG45049, CG45064, CG45065, CG45069, CG45085, CG45086, CG45088, CG45089, CG45100,
CG45101, CG45544, CG4558, CG4572, CG4586, CG4592, CG4593, CG4596, CG4598, CG4612, CG4617, CG4619, CG4622, CG46280, CG46281, CG46306, CG46309, CG46312, CG46314, CG46339, CG4645, CG4658, CG4676, CG4686, CG4707,
CG4709, CG4733, CG4743, CG4751, CG4766, CG4768, CG4793, CG4820, CG4822, CG4829, CG4853, CG4860, CG4872, CG4880, CG4882, CG4887, CG4949, CG4968, CG4970, CG4972, CG5001, CG5003, CG5004, CG5013, CG5056,
CG5068, CG5087, CG5098, CG5104, CG5112, CG5114, CG5116, CG5131, CG5149, CG5151, CG5162, CG5167, CG5174, CG5180, CG5181, CG5188, CG5196, CG5199, CG5214, CG5245, CG5254, CG5273, CG5276, CG5290, CG5292,
CG5339, CG5355, CG5390, CG5439, CG5446, CG5500, CG5510, CG5515, CG5521, CG5535, CG5541, CG5543, CG5554, CG5611, CG5641, CG5645, CG5664, CG5674, CG5676, CG5715, CG5727, CG5731, CG5742, CG5746, CG5757,
CG5758, CG5770, CG5776, CG5808, CG5815, CG5823, CG5835, CG5846, CG5854, CG5885, CG5888, CG5910, CG5916, CG5938, CG5946, CG5958, CG6006, CG6013, CG6028, CG6051, CG6073, CG6094, CG6178, CG6179, CG6191,
CG6204, CG6254, CG6276, CG6294, CG6299, CG6310, CG6321, CG6324, CG6325, CG6330, CG6415, CG6420, CG6428, CG6454, CG6479, CG6511, CG6550, CG6565, CG6610, CG6654, CG6656, CG6659, CG6664, CG6674, CG6686,
CG6689, CG6693, CG6695, CG6761, CG6766, CG6769, CG6770, CG6785, CG6788, CG6805, CG6833, CG6843, CG6847, CG6891, CG6923, CG6961, CG6962, CG7029, CG7044, CG7065, CG7071, CG7091, CG7099, CG7115, CG7120,
CG7133, CG7139, CG7148, CG7149, CG7156, CG7166, CG7182, CG7183, CG7208, CG7218, CG7220, CG7222, CG7231, CG7246, CG7255, CG7322, CG7326, CG7328, CG7342, CG7369, CG7376, CG7381, CG7382, CG7386, CG7394,
CG7430, CG7457, CG7458, CG7460, CG7484, CG7518, CG7530, CG7536, CG7546, CG7564, CG7600, CG7601, CG7627, CG7632, CG7639, CG7656, CG7668, CG7685, CG7694, CG7706, CG7720, CG7728, CG7737, CG7744, CG7745,
CG7772, CG7789, CG7791, CG7806, CG7810, CG7841, CG7849, CG7879, CG7881, CG7889, CG7943, CG7950, CG7966, CG7988, CG8003, CG8004, CG8026, CG8031, CG8034, CG8036, CG8043, CG8046, CG8066, CG8067, CG8079,
CG8097, CG8128, CG8132, CG8135, CG8142, CG8149, CG8152, CG8155, CG8157, CG8176, CG8188, CG8195, CG8202, CG8206, CG8209, CG8249, CG8272, CG8281, CG8300, CG8301, CG8306, CG8312, CG8314, CG8319, CG8320,
CG8321, CG8323, CG8353, CG8360, CG8372, CG8379, CG8388, CG8389, CG8405, CG8414, CG8419, CG8420, CG8441, CG8478, CG8507, CG8526, CG8531, CG8545, CG8568, CG8613, CG8635, CG8665, CG8677, CG8726, CG8778,
CG8788, CG8814, CG8833, CG8837, CG8839, CG8841, CG8892, CG8915, CG8944, CG8950, CG8993, CG9003, CG9004, CG9008, CG9084, CG9117, CG9147, CG9150, CG9154, CG9166, CG9171, CG9175, CG9184, CG9213, CG9215,
CG9257, CG9265, CG9288, CG9302, CG9328, CG9331, CG9338, CG9344, CG9346, CG9356, CG9386, CG9393, CG9399, CG9410, CG9426, CG9427, CG9436, CG9467, CG9471, CG9522, CG9555, CG9577, CG9578, CG9581, CG9609,
CG9636, CG9641, CG9662, CG9667, CG9705, CG9706, CG9727, CG9743, CG9747, CG9775, CG9776, CG9782, CG9784, CG9795, CG9799, CG9801, CG9815, CG9849, CG9853, CG9855, CG9890, CG9902, CG9915, CG9921, CG9922,
CG9933, CG9945, CG9948, CG9953, CG9961, CG9981, CG9986, Charon, chas, chb, Chc, Chchd2, Chchd3, Chd1, Chd3, Chd64, CheA56a, cher, CHES-1-like, Chi, chif, chm, CHMP2B, chn, CHOp24,
Chpf, Chrac-16, Chro, Chsy, Cht11, Cht8, Cht9, ci, CIA30, Ciao1, CIAPIN1, cib, cin, cindr, Cip4, Ciz1, CkIalpha, CkIIalpha, CkIIbeta, ckn, cl, Clamp, Clbn, Clc, ClC-a,
CLIP-190, Clp, ClpP, ClpX, clt, clu, cm, cmet, Cnb, CNBP, cnc, Cnep1r2, cnir, Cnot4, CNPYb, Cnx99A, Coa7, Coa8, Cog3, cold, colt, conu, conv, Coprox, Coq3,
Coq4, Coq7, Coq9, CoRest, coro, corolla, Cox17, COX5A, COX6B, COX7A, COX7B, COX8, Cp110, Cp190, cpa, Cpr, Cpsf100, Cpsf160, Cpsf6, Cpsf73, CR14117, CR15345, CR31032, CR33222, CR40190,
CR42875, CR43361, CR43670, CR43727, CR44383, CR45315, Crag, CRAT, crb, crc, CrebB, CREG, Creld, CRIF, Crk, crm, crol, CROT, Crtc, Csk, Csl4, CSN1b, CSN3, CSN4, CSN5,
CSN7, Csp, CstF64, cta, CtBP, Ctf4, Cth, Ctl2, ctp, Ctr9, ctrip, CtsB, CtsF, CtsK1, CtsL4, cu, cue, Cul2, Cul3, Cul5, Cul6, cv, Cwc25, CycB, CycD,
CycH, CycK, CycT, CYLD, Cyp1, Cyp12a5, Cyp310a1, Cyp317a1, Cyp4d20, Cyp6a2, Cyp6u1, Cyp6v1, Cyp9f2, cyr, cyst, D12, D19A, D19B, D2hgdh, d4, da, Daao1, Dad1, dap, Dap160,
Dark, Daxx, dbo, Dbp45A, Dbp80, DCAF12, Dci, dco, Dcp-1, DCP1, DCP2, DCTN1-p150, DCTN2-p50, DCTN3-p24, DCTN4-p62, DCTN6-p27, Dd, Ddrgk1, Ddx1, Deaf1, Debcl, DEF8, Dek, del, deltaCOP,
DENR, Der-2, Dera, Desat1, Dfd, Dg, dgo, Dgp-1, dgt3, dgt4, dgt5, Dh31-R, Dh44, Dhod, DhpD, Dhpr, Dhps, Diap1, Diap2, Dic1, dikar, Dip-C, DIP1, DIP2, disp,
dj-1beta, dl, Dlc90F, Dlg5, Dlic, Dlip2, dlp, DMAP1, DnaJ-1, DnaJ-H, DNAlig1, dnc, dnt, Dnz1, Doa, dob, Doc2, dod, dome, Dora, Dp1, DPCoAC, Dph1, Dph2, Dph4,
Dpit47, Dpm2, Dpm3, dpr14, dpr19, dpr20, Dpy-30L1, Drat, dre4, Dredd, Dref, Drep4, Drice, drn, Droj2, drpr, ds, dsd, Dsp1, dsx, Dtwd2, DUBAI, Duox, dup, Dus1,
Dus2, Dus3, dUTPase, dwg, dx, Dyrk2, Dyrk3, Dyro, Dysb, e(r), E(spl)m2-BFM, E(spl)m3-HLH, E(spl)mdelta-HLH, E(var)3-9, e(y)2, e(y)2b, E(z), E23, E2f1, ear, east, eater, Eato, ebd2, ebi,
ecd, Echs1, ECSIT, ed, Edem1, edl, eEF1alpha1, eEF1alpha2, eEF1beta, eEF1delta, eEF5, eff, egg, egl, egr, Ehbp1, eIF1A, eIF2Bbeta, eIF2Bdelta, eIF2D, eIF3a, eIF3b, eIF3c, eIF3f1, eIF3k,
eIF3m, eIF4B, eIF4E6, eIF4EHP, eIF4G1, eIF4G2, eIF5, eIF5B, eIF6, Eip75B, elav, Elba2, elg1, elgi, elm, EloA, EloB, Elp1, Elp4, Elp5, Elp6, ema, emb, EMC1, EMC10,
EMC2B, EMC3, EMC5, EMC6, enc, EndoA, EndoGI, Eno, Ent1, Ent2, Eogt, Epg5, Eph, Ephrin, Epp, epsilonCOP, Ercc1, ERp44, ERp60, ERR, Etfb, Evi5, ewg, exd, Exn,
Exo70, Exo84, exu, ey, f, fab1, faf, Faf2, Fak, FAM21, fand, FASN1, Fatp1, fax, FBgn0001974, FBgn0003328, FBgn0003888, FBgn0010812, FBgn0026370, FBgn0027885, FBgn0028336, FBgn0028974, FBgn0030170, FBgn0031821, FBgn0032361,
FBgn0033356, FBgn0035416, FBgn0035707, FBgn0035987, FBgn0036660, FBgn0036998, FBgn0036999, FBgn0037010, FBgn0037636, FBgn0037744, FBgn0038639, FBgn0039959, FBgn0040813, FBgn0044510, FBgn0051235, FBgn0051713, FBgn0052226, FBgn0053199, FBgn0058178, FBgn0086031, FBgn0086047, FBgn0086081, FBgn0086082, FBgn0259700, FBgn0259704,
FBgn0259705, FBgn0259979, FBgn0260441, FBgn0261014, FBgn0263740, FBgn0263755, FBgn0264740, FBgn0264741, FBgn0264751, FBgn0264816, FBgn0265180, FBgn0265189, FBgn0265190, FBgn0265191, FBgn0265193, FBgn0266441, FBgn0266452, FBgn0285962, fbl, fbp, Fbw5, Fbxl4, Fbxo42, fd96Ca, Fdh
